# ROD-CONE DYSTROPHY

Organism: Homo sapiens
Source: Enrichr library ClinVar 2025
Set type: genes associated with a disease
Resource: https://www.ncbi.nlm.nih.gov/clinvar/

Genes (13):
AHI1, CEP290, GNPTG, GUCA1ANB-GUCA1A, IFT122, IFT88, INPP5E, KIAA0586, PDE6B, RPE65, RRM2B, SNRNP200, USH2A
